Structure: adrenal gland (part 5 of 5)
Species: Mus musculus
Database: Alliance of Genome Resources curated wild-type expression
Identifier: EMAPA:18426
Parent terms: is a endocrine gland
Child terms with annotated genes: adrenal cortex (149); adrenal medulla (233); adrenal gland capsule (1); adrenal gland X zone (2); nasal gland (24)
Aspect: anatomical structure

Genes expressed here, continued:
- Sipa1l1: (TS28, knock-in reporter) PMID:24194600
- Sirpa: (TS28, knock-in reporter) PMID:24194600
- Sirt3: (TS28, knock-in reporter) PMID:24194600
- Ska2: (TS28, knock-in reporter) PMID:24194600
- Skil: (TS21, RNA in situ) PMID:8834472; (TS28, RNase protection) PMID:8834472
- Slc11a1: (TS28, RT-PCR)
- Slc12a4 (solute carrier family 12, member 4): (TS27, RT-PCR) PMID:15537664; (TS28, RT-PCR) PMID:15537664
- Slc16a3 (solute carrier family 16 (monocarboxylic acid transporters), member 3): (TS22, RNA in situ) PMID:14681479; (TS23, RNA in situ) PMID:21267068
- Slc18a1: (TS23, RNA in situ) PMID:21267068; (TS26, immunohistochemistry) PMID:10357937; 4 more
- Slc18a2: (TS28, western) PMID:15820695; (TS26, immunohistochemistry) PMID:10357937; 4 more
- Slc18a3: (TS21, RNA in situ) PMID:17017126
- Slc19a1: (TS22, RNA in situ) PMID:14681479; (TS22, RNA in situ) PMID:12466854
- Slc1a1: (TS28, RT-PCR)
- Slc1a2: (TS28, RT-PCR)
- Slc1a4: (TS28, RT-PCR) PMID:15631009
- Slc22a1: (TS28, northern) PMID:8854860
- Slc22a17: (TS22, RNA in situ) PMID:14681479
- Slc22a6: (TS28, RT-PCR)
- Slc23a2: (TS23, RNA in situ) PMID:21267068
- Slc23a3: (TS28, RT-PCR)
- Slc24a5: (TS28, knock-in reporter) PMID:24194600
- Slc25a13: (TS23, RNA in situ) PMID:21267068
- Slc25a25: (TS28, knock-in reporter) PMID:24194600
- Slc25a3: (TS28, knock-in reporter) PMID:24194600; (TS22, RNA in situ) PMID:14681479
- Slc25a39: (TS23, RNA in situ) PMID:21267068
- Slc26a2: (TS28, RT-PCR)
- Slc26a9: (TS22, RNA in situ) PMID:14681479
- Slc27a3: (TS22, RNA in situ) PMID:14681479
- Slc2a1: (TS28, RT-PCR)
- Slc2a3: (TS28, RT-PCR)
- Slc2a4 (solute carrier family 2 (facilitated glucose transporter), member 4): (TS28, RT-PCR)
- Slc30a2: (TS23, RNA in situ) PMID:21267068
- Slc31a1: (TS22, RNA in situ) PMID:14681479
- Slc35b4: (TS28, knock-in reporter) PMID:24194600
- Slc35d1: (TS28, knock-in reporter) PMID:24194600
- Slc35e2: (TS28, knock-in reporter) PMID:24194600
- Slc38a10 (solute carrier family 38, member 10): (TS22, RNA in situ) PMID:14681479
- Slc38a2: (TS23, RNA in situ) PMID:21267068
- Slc39a1: (TS22, RNA in situ) PMID:14681479
- Slc39a7: (TS28, knock-in reporter) PMID:24194600
- Slc40a1: (TS28, RT-PCR)
- Slc43a3 (solute carrier family 43, member 3): (TS28, knock-in reporter) PMID:24194600
- Slc45a3: (TS23, RNA in situ) PMID:21267068; (TS22, RNA in situ) PMID:14681479
- Slc46a1: (TS28, knock-in reporter) PMID:24194600
- Slc46a3: (TS28, knock-in reporter) PMID:24194600
- Slc4a8: (TS23, RNA in situ) PMID:21267068
- Slc50a1: (TS28, knock-in reporter) PMID:24194600
- Slc6a11: (TS28, RT-PCR)
- Slc6a12: (TS28, RT-PCR)
- Slc6a13: (TS28, RT-PCR)
- Slc6a2: (TS23, RNA in situ) PMID:21267068
- Slc6a5: (TS28, knock-in reporter) PMID:24194600
- Slc6a9: (TS28, knock-in reporter); (TS28, RT-PCR)
- Slc75a1: (TS28, knock-in reporter) PMID:24194600
- Slc7a1: (TS23, RNA in situ) PMID:21267068
- Slc7a2: (TS23, RNA in situ) PMID:21267068
- Slc7a6os: (TS28, RT-PCR) PMID:15537664; (TS27, RT-PCR) PMID:15537664
- Slc7a8: (TS28, RT-PCR)
- Slc8a1: (TS22, RNA in situ) PMID:14681479
- Slc9a6: (TS28, knock-in reporter); (TS28, RT-PCR)
- Slc9d1: (TS28, knock-in reporter) PMID:24194600
- Slit1: (TS28, knock-in reporter) PMID:24194600
- Slit2: (TS22, RNA in situ) PMID:10349621
- Slx9: (TS22, RNA in situ) PMID:12466854
- Smarcd2: (TS28, knock-in reporter) PMID:24194600
- Smc2: (TS22, RNA in situ) PMID:14681479
- Smc4: (TS22, RNA in situ) PMID:14681479
- Smim11: (TS28, knock-in reporter) PMID:24194600; (TS22, RNA in situ) PMID:12466854; 1 more
- Smim8: (TS28, knock-in reporter) PMID:24194600
- Smoc1: (TS21, RNA in situ) PMID:19842175
- Smoc2: (TS21, RNA in situ) PMID:19842175
- Smpd3: (TS22, RNA in situ) PMID:14681479; (TS28, RT-PCR) PMID:15537664; 1 more
- Smpx: (TS22, RNA in situ) PMID:14681479
- Smurf1: (TS28, knock-in reporter) PMID:24194600
- Snai2: (TS28, knock-in reporter) PMID:24194600
- Snap25: (TS26, western) PMID:15920476
- Snapc1: (TS28, knock-in reporter) PMID:24194600
- Snapin: (TS28, knock-in reporter) PMID:24194600
- Snhg8: (TS22, RNA in situ) PMID:14681479
- Snph: (TS28, knock-in reporter) PMID:24194600
- Snrpa1: (TS23, RNA in situ) PMID:21267068
- Snw1: (TS22, RNA in situ) PMID:14681479
- Snx15: (TS28, knock-in reporter) PMID:24194600
- Snx18 (sorting nexin 18): (TS28, knock-in reporter) PMID:24194600
- Snx27: (TS28, knock-in reporter) PMID:24194600
- Snx3: (TS28, knock-in reporter) PMID:24194600
- Soat1: (TS23, RNA in situ) PMID:21267068; (TS22, RNA in situ) PMID:14681479
- Socs1: (TS28, knock-in reporter) PMID:24194600
- Sod1: (TS24, RNA in situ) PMID:17786570; (TS22, RNA in situ) PMID:17786570; 3 more
- Sod2: (TS22, RNA in situ) PMID:14681479
- Son: (TS22, RNA in situ) PMID:12466854; (TS22, RNA in situ) PMID:14681479
- Sorl1: (TS28, knock-in reporter) PMID:24194600
- Sort1 (sortilin 1): (TS28, knock-in reporter) PMID:24194600
- Sostdc1 (sclerostin domain containing 1): (TS28, knock-in reporter) PMID:24194600
- Sox10 (SRY (sex determining region Y)-box 10): (TS28, knock-in reporter) PMID:24194600; (TS22, knock-in reporter) PMID:28449850
- Sox18: (TS28, knock-in reporter) PMID:24194600
- Sox2: (TS28, RT-PCR)
- Sox4 (SRY (sex determining region Y)-box 4): (TS28, RT-PCR)
- Sox6 (SRY (sex determining region Y)-box 6): (TS28, RT-PCR)
- Sox8: (TS28, RT-PCR)
- Sox9: (TS28, RT-PCR)
- Sp5: (TS28, knock-in reporter) PMID:24194600
- Spag5: (TS22, RNA in situ) PMID:23351521
- Sparc (secreted acidic cysteine rich glycoprotein): (TS28, northern) PMID:3384223
- Spast: (TS22, RNA in situ) PMID:14681479
- Spata2: (TS28, knock-in reporter) PMID:24194600
- Spata24: (TS28, knock-in reporter) PMID:24194600
- Spata6: (TS28, knock-in reporter) PMID:24194600
- Spatc1l: (TS22, RNA in situ) PMID:12466854
- Spi1: (TS22, RNA in situ) PMID:14681479; (TS28, knock-in reporter) PMID:24194600
- Spin1: (TS28, knock-in reporter) PMID:24194600
- Spint1: (TS28, RT-PCR) PMID:20152175
- Spint2: (TS28, RT-PCR) PMID:20152175
- Spp1: (TS28, knock-in reporter) PMID:24194600
- Sptlc2: (TS22, RNA in situ) PMID:14681479
- Sqle (squalene epoxidase): (TS28, RT-PCR)
- Sqstm1: (TS28, RT-PCR)
- Srd5a3: (TS28, knock-in reporter) PMID:24194600
- Srgap3 (SLIT-ROBO Rho GTPase activating protein 3): (TS22, RNA in situ) PMID:14681479
- Srms: (TS28, RT-PCR)
- Srp9: (TS28, knock-in reporter) PMID:24194600
- Srpk1: (TS22, RNA in situ) PMID:14681479
- Srprb: (TS28, knock-in reporter) PMID:24194600
- Srsf11: (TS28, knock-in reporter) PMID:24194600
- Ssbp2: (TS28, knock-in reporter) PMID:24194600
- Sst (somatostatin): (TS28, knock-in reporter) PMID:24194600
- Sstr1: (TS28, RT-PCR)
- Sstr3: (TS28, RT-PCR)
- Sstr4: (TS28, RT-PCR)
- St14: (TS28, RT-PCR) PMID:20152175
- St3gal1: (TS22, RNA in situ) PMID:14681479
- St6gal1: (TS22, RNA in situ) PMID:14681479
- St8sia1: (TS28, RT-PCR)
- Stac: (TS28, RT-PCR) PMID:23818578
- Stac2: (TS28, RT-PCR) PMID:23818578
- Stambp: (TS28, knock-in reporter) PMID:24194600
- Star: (TS28, western) PMID:33549889; (TS26, RNA in situ) PMID:10861000; 4 more
- Stard10: (TS28, knock-in reporter) PMID:24194600
- Stat1: (TS28, RT-PCR)
- Stat3: (TS28, RT-PCR)
- Stat5a: (TS28, RT-PCR)
- Stat5b: (TS28, RT-PCR)
- Stc1: (TS28, northern) PMID:9794484
- Steap2: (TS28, knock-in reporter) PMID:24194600
- Steap3: (TS28, knock-in reporter) PMID:24194600
- Stim2: (TS28, knock-in reporter) PMID:24194600
- Stk16: (TS28, knock-in reporter) PMID:24194600
- Stk25: (TS22, RNA in situ) PMID:14681479
- Stk38: (TS28, knock-in reporter) PMID:24194600
- Stmn3: (TS22, RNA in situ) PMID:14681479
- Stox2: (TS28, knock-in reporter) PMID:24194600
- Strn3: (TS28, knock-in reporter) PMID:24194600
- Strn4: (TS28, knock-in reporter) PMID:24194600
- Stx16: (TS28, knock-in reporter) PMID:24194600
- Stx18: (TS28, knock-in reporter) PMID:24194600
- Stx1a: (TS26, western) PMID:15920476
- Stx2: (TS28, knock-in reporter) PMID:24194600
- Stx3 (syntaxin 3): (TS28, knock-in reporter) PMID:24194600
- Stxbp1: (TS28, knock-in reporter) PMID:24194600
- Sucla2: (TS22, RNA in situ) PMID:17626619; (TS22, RNA in situ) PMID:14681479
- Suclg1: (TS22, RNA in situ) PMID:17626619; (TS22, RNA in situ) PMID:14681479
- Suclg2: (TS22, RNA in situ) PMID:14681479; (TS22, RNA in situ) PMID:17626619
- Sufu (SUFU negative regulator of hedgehog signaling): (TS28, knock-in reporter) PMID:24194600
- Sugt1: (TS28, knock-in reporter) PMID:24194600
- Sult1a1: (TS22, RNA in situ) PMID:14681479
- Sult2a1: (TS28, RT-PCR) PMID:12639899
- Sult2b1 (sulfotransferase family, cytosolic, 2B, member 1): (TS28, RT-PCR) PMID:12639899
- Sumf1: (TS28, knock-in reporter) PMID:24194600
- Sumo1: (TS28, knock-in reporter) PMID:24194600
- Sun2: (TS28, knock-in reporter) PMID:24194600
- Sv2a: (TS22, RNA in situ) PMID:14681479
- Sv2c: (TS22, RNA in situ) PMID:14681479
- Svop: (TS22, RNA in situ) PMID:14681479
- Sycp3: (TS28, knock-in reporter) PMID:24194600
- Syn3: (TS28, knock-in reporter) PMID:24194600
- Syncrip: (TS22, RNA in situ) PMID:14681479
- Syngr1: (TS28, RNA in situ) PMID:9760194
- Synj1: (TS22, RNA in situ) PMID:14681479
- Synm: (TS28, knock-in reporter) PMID:24194600
- Synrg: (TS28, knock-in reporter) PMID:24194600
- Syt1: (TS23, RNA in situ) PMID:21267068; (TS22, RNA in situ) PMID:14681479
- Syt11: (TS22, RNA in situ) PMID:14681479
- Syt12: (TS23, RNA in situ) PMID:21267068
- Syt17: (TS28, knock-in reporter) PMID:24194600
- Syt4: (TS22, RNA in situ) PMID:14681479
- Syt5 (synaptotagmin V): (TS22, RNA in situ) PMID:14681479
- Syt7: (TS22, RNA in situ) PMID:14681479
- Syt9: (TS28, RT-PCR) PMID:17431699
- Sytl4 (synaptotagmin-like 4): (TS23, RNA in situ) PMID:21267068
- Tab3 (TGF-beta activated kinase 1/MAP3K7 binding protein 3): (TS28, RT-PCR) PMID:17431699
- Tac2: (TS28, RT-PCR)
- Tac4: (TS28, RT-PCR) PMID:12383518
- Taco1: (TS23, RNA in situ) PMID:21267068
- Tacr2: (TS28, RT-PCR) PMID:7545574
- Tada1: (TS28, knock-in reporter) PMID:24194600
- Taf6: (TS28, knock-in reporter) PMID:24194600
- Tafa1 (TAFA chemokine like family member 1): (TS28, knock-in reporter) PMID:24194600
- Taldo1: (TS22, RNA in situ) PMID:14681479
- Tank: (TS28, RT-PCR)
- Taok1: (TS23, RNA in situ) PMID:21267068
- Tbc1d4: (TS28, knock-in reporter) PMID:24194600
- Tbck: (TS28, knock-in reporter) PMID:24194600
- Tbk1: (TS22, RNA in situ) PMID:14681479
- Tbxa2r: (TS28, RT-PCR)
- Tcaim: (TS28, knock-in reporter) PMID:24194600
- Tcf21 (transcription factor 21): (TS21, RNA in situ) PMID:11287187; (TS21, RNA in situ) PMID:9507058; 1 more
- Tcf4: (TS22, RNA in situ) PMID:14681479; (TS23, RNA in situ) PMID:21267068
- Tcf7: (TS22, RNA in situ) PMID:14681479; (TS23, RNA in situ) PMID:21267068
- Tcf7l1: (TS23, RNA in situ) PMID:21267068; (TS22, RNA in situ) PMID:14681479
- Tdg: (TS22, RNA in situ) PMID:9794235
- Tead1: (TS24, RNA in situ) PMID:8702974
- Tecr (trans-2,3-enoyl-CoA reductase): (TS22, RNA in situ) PMID:14681479
- Tenm3: (TS22, RNA in situ) PMID:14681479
- Tent4a: (TS28, knock-in reporter) PMID:24194600
- Tesc: (TS26, RT-PCR) PMID:19345287; (TS28, RT-PCR) PMID:19345287; 7 more
- Tesmin: (TS28, RT-PCR) PMID:14648882
- Tex2: (TS28, knock-in reporter) PMID:24194600
- Tfb2m: (TS28, RT-PCR)
- Tfcp2: (TS28, western) PMID:8157699; (TS28, RT-PCR) PMID:8157699
- Tfeb (transcription factor EB): (TS28, knock-in reporter) PMID:24194600
- Tff3: (TS28, RT-PCR)
- Tgds: (TS22, RNA in situ) PMID:14681479
- Tgfa: (TS28, RT-PCR)
- Tgfb1: (TS23, immunohistochemistry) PMID:9724050; (TS22, immunohistochemistry) PMID:9724050; 2 more
- Tgfb2: (TS25, immunohistochemistry) PMID:1955457
- Tgfbi: (TS21, RNA in situ) PMID:10913330
- Tgfbr1: (TS28, knock-in reporter); (TS22, immunohistochemistry) PMID:9879710; 3 more
- Tgfbr2: (TS23, immunohistochemistry) PMID:9879710; (TS22, immunohistochemistry) PMID:9879710; 1 more
- Tgif1: (TS28, RT-PCR) PMID:15749073; (TS26, RT-PCR) PMID:15749073; 1 more
- Tgif2: (TS26, RT-PCR) PMID:15749073; (TS23, RNA in situ) PMID:15749073; 2 more
- Tgm2: (TS28, RT-PCR) PMID:15857675; (TS22, RNA in situ) PMID:14681479
- Th: (TS22, RNA in situ) PMID:15733675; (TS22, RNA in situ) PMID:14681479; 14 more
- Thbd: (TS28, knock-in reporter) PMID:24194600
- Thbs1: (TS28, knock-in reporter) PMID:24194600
- Thbs4: (TS28, RT-PCR)
- Thra: (TS28, RT-PCR) PMID:25774556; (TS27, RT-PCR) PMID:25774556; 3 more
- Thrb: (TS24, RT-PCR) PMID:25774556; (TS28, RT-PCR) PMID:25774556; 1 more
- Thrsp: (TS22, RNA in situ) PMID:14681479
- Thsd7a: (TS28, knock-in reporter) PMID:24194600
- Tia1: (TS24, RNA in situ) PMID:8759725; (TS26, RNA in situ) PMID:8759725
- Timcc: (TS23, RNA in situ) PMID:21267068
- Timm22: (TS28, knock-in reporter) PMID:24194600
- Timm50: (TS23, RNA in situ) PMID:21267068
- Timp1: (TS28, northern) PMID:9285822
- Timp2: (TS28, northern) PMID:9285822; (TS22, RNA in situ) PMID:9285822
- Timp3 (tissue inhibitor of metalloproteinase 3): (TS28, northern) PMID:9285822; (TS28, knock-in reporter) PMID:24194600
- Tinagl1: (TS23, RNA in situ) PMID:21267068; (TS28, western) PMID:23021200
- Tiprl: (TS28, knock-in reporter) PMID:24194600
- Tjp1: (TS28, RT-PCR)
- Tkt: (TS22, RNA in situ) PMID:14681479; (TS28, RT-PCR)
- Tlcd5: (TS28, knock-in reporter) PMID:24194600
- Tle1: (TS22, RNA in situ) PMID:14681479
- Tle3: (TS22, RNA in situ) PMID:14681479
- Tle5 (TLE family member 5, transcriptional modulator): (TS22, RNA in situ) PMID:14681479
- Tlk1: (TS28, knock-in reporter) PMID:24194600
- Tlr2: (TS28, RT-PCR)
- Tlx2: (TS22, RNA in situ) PMID:14681479
- Tm4sf4: (TS28, knock-in reporter) PMID:24194600
- Tm7sf2: (TS22, RNA in situ) PMID:14681479
- Tm7sf3 (transmembrane 7 superfamily member 3): (TS22, RNA in situ) PMID:14681479
- Tmco6: (TS28, knock-in reporter) PMID:24194600
- Tmed10: (TS28, knock-in reporter) PMID:24194600
- Tmed3: (TS28, knock-in reporter) PMID:24194600
- Tmeff1: (TS22, RNA in situ) PMID:14681479
- Tmem106b: (TS28, knock-in reporter) PMID:24194600
- Tmem119: (TS28, knock-in reporter) PMID:24194600
- Tmem129 (transmembrane protein 129): (TS28, knock-in reporter) PMID:24194600
- Tmem131l: (TS22, RNA in situ) PMID:14681479; (TS22, RNA in situ) PMID:17953485
- Tmem14a: (TS28, knock-in reporter) PMID:24194600
- Tmem161b: (TS28, knock-in reporter) PMID:24194600
- Tmem176b: (TS22, RNA in situ) PMID:14681479
- Tmem184b: (TS28, knock-in reporter) PMID:24194600
- Tmem208: (TS28, RT-PCR) PMID:15537664; (TS27, RT-PCR) PMID:15537664
- Tmem222: (TS28, knock-in reporter) PMID:24194600
- Tmem248: (TS28, knock-in reporter) PMID:24194600
- Tmem26: (TS28, RT-PCR) PMID:21980401
- Tmem35a: (TS23, RNA in situ) PMID:21267068
- Tmem50b: (TS22, RNA in situ) PMID:14681479
- Tmem51: (TS28, knock-in reporter) PMID:24194600
- Tmem70: (TS23, RNA in situ) PMID:21267068
- Tmem97: (TS28, knock-in reporter) PMID:24194600
- Tmod2: (TS28, knock-in reporter) PMID:24194600
- Tmod3: (TS22, RNA in situ) PMID:14681479
- Tmpo: (TS28, RT-PCR)
- Tmprss11d: (TS25, RT-PCR) PMID:16920405; (TS28, RT-PCR) PMID:16920405
- Tmprss13: (TS28, RT-PCR)
- Tmprss15 (transmembrane protease, serine 15): (TS22, RNA in situ) PMID:12466854
- Tmprss2: (TS28, RT-PCR) PMID:20152175
- Tmprss3: (TS22, RNA in situ) PMID:12466854
- Tmtc3: (TS28, knock-in reporter) PMID:24194600
- Tmtc4: (TS28, knock-in reporter) PMID:24194600
- Tmub2: (TS28, knock-in reporter) PMID:24194600
- Tmx2: (TS28, knock-in reporter) PMID:24194600
- Tnf: (TS28, RT-PCR)
- Tnfrsf1a: (TS28, knock-in reporter) PMID:24194600
- Tnfrsf8: (TS28, RT-PCR)
- Tnks2: (TS28, knock-in reporter) PMID:24194600
- Tnmd: (TS27, northern) PMID:11357195
- Tnpo2: (TS28, knock-in reporter) PMID:24194600
- Tnrc6a: (TS22, RNA in situ) PMID:14681479
- Tnxb: (TS28, knock-in reporter) PMID:24194600
- Toe1 (target of EGR1, member 1 (nuclear)): (TS28, knock-in reporter) PMID:24194600
- Tom1l1: (TS23, RNA in situ) PMID:21267068
- Tomm70a: (TS22, RNA in situ) PMID:14681479
- Top2a: (TS22, RNA in situ) PMID:14681479
- Top3a: (TS28, knock-in reporter) PMID:24194600
- Tor1aip1: (TS28, knock-in reporter) PMID:24194600
- Tox4: (TS28, knock-in reporter) PMID:24194600
- Tpcn1: (TS28, knock-in reporter) PMID:24194600; (TS28, RT-PCR) PMID:19557428
- Tpcn2: (TS28, RT-PCR) PMID:19557428
- Tpgs2: (TS28, knock-in reporter) PMID:24194600
- Tpi1: (TS22, RNA in situ) PMID:14681479; (TS22, RNA in situ) PMID:17626619
- Tpp1: (TS28, RT-PCR)
- Tppp3: (TS27, RT-PCR) PMID:15537664; (TS28, RT-PCR) PMID:15537664
- Tpsab1: (TS28, RT-PCR)
- Tra2a (transformer 2 alpha): (TS28, knock-in reporter) PMID:24194600
- Trac (T cell receptor alpha constant): (TS28, RT-PCR)
- Tradd (TNFRSF1A-associated via death domain): (TS28, RT-PCR) PMID:15537664; (TS27, RT-PCR) PMID:15537664
- Trap1: (TS21, RNA in situ) PMID:24152966
- Trappc2: (TS28, knock-in reporter) PMID:24194600
- Trappc2b: (TS28, knock-in reporter) PMID:24194600
- Trbv14: (TS28, RT-PCR)
- Trerf1: (TS23, RNA in situ) PMID:12556907
- Trib2: (TS28, knock-in reporter) PMID:24194600
- Trim25: (TS22, RNA in situ) PMID:14681479; (TS23, RNA in situ) PMID:21267068
- Trim3: (TS28, knock-in reporter) PMID:24194600
- Trim39: (TS28, knock-in reporter) PMID:24194600
- Trim5: (TS28, RT-PCR) PMID:32099945
- Trim59: (TS28, knock-in reporter) PMID:24194600
- Trip13: (TS28, knock-in reporter) PMID:24194600
- Trp53: (TS28, knock-in reporter) PMID:24194600; (TS28, RT-PCR)
- Trp53inp1: (TS22, RNA in situ) PMID:14681479
- Trp53inp2: (TS28, RT-PCR) PMID:32099945
- Trp63: (TS28, RT-PCR) PMID:9774969
- Trpc5: (TS28, knock-in reporter) PMID:24194600
- Trpc6: (TS28, knock-in reporter) PMID:24194600
- Trpm2: (TS22, RNA in situ) PMID:12466854
- Trpm7: (TS28, knock-in reporter) PMID:24194600
- Tsc22d1: (TS22, RNA in situ) PMID:14681479
- Tsg101: (TS28, RT-PCR)
- Tspan11: (TS28, knock-in reporter) PMID:24194600
- Tspan18: (TS28, knock-in reporter) PMID:24194600
- Tspo: (TS22, RNA in situ) PMID:14681479; (TS28, RT-PCR) PMID:14630713
- Tspyl2: (TS21, immunohistochemistry) PMID:12619135; (TS22, immunohistochemistry) PMID:12619135; 1 more
- Tst: (TS22, RNA in situ) PMID:14681479
- Ttyh2: (TS24, RNA in situ) PMID:15226823
- Tub: (TS24, RNA in situ) PMID:9700199
- Tubb2a: (TS28, RT-PCR)
- Tubb2b: (TS28, RT-PCR) PMID:26105993
- Tubb4a: (TS22, RNA in situ) PMID:14681479; (TS28, RT-PCR)
- Tubb5: (TS28, RT-PCR)
- Tulp3: (TS28, knock-in reporter) PMID:24194600
- Twf1: (TS22, RNA in situ) PMID:14681479
- Twf2: (TS22, RNA in situ) PMID:14681479
- Twist2: (TS28, knock-in reporter) PMID:24194600
- Twsg1 (twisted gastrulation BMP signaling modulator 1): (TS28, RT-PCR)
- Txnip: (TS22, RNA in situ) PMID:14681479; (TS28, knock-in reporter) PMID:24194600
- Txnrd2: (TS22, RNA in situ) PMID:14681479
- Tyw1: (TS28, knock-in reporter) PMID:24194600
- Uba1 (ubiquitin-like modifier activating enzyme 1): (TS28, RT-PCR) PMID:8948595
- Uba1y: (TS28, RT-PCR) PMID:8948595
- Ubash3a: (TS22, RNA in situ) PMID:12466854
- Ubb: (TS28, RT-PCR) PMID:15265030
- Ube2b (ubiquitin-conjugating enzyme E2B): (TS28, knock-in reporter) PMID:24194600
- Ube2e2: (TS28, knock-in reporter) PMID:24194600
- Ube2h: (TS28, RT-PCR)
- Ube2j1: (TS28, knock-in reporter) PMID:24194600
- Ube2k: (TS22, RNA in situ) PMID:14681479
- Ube2m: (TS28, knock-in reporter) PMID:24194600
- Ube2o: (TS28, knock-in reporter) PMID:24194600
- Ube3b: (TS22, RNA in situ) PMID:14681479
- Ube3c: (TS28, knock-in reporter) PMID:24194600; (TS22, RNA in situ) PMID:14681479
- Ube4b: (TS22, RNA in situ) PMID:14681479
- Ubr2: (TS28, knock-in reporter) PMID:24194600
- Ubxn2a: (TS28, knock-in reporter) PMID:24194600
- Ubxn7: (TS28, knock-in reporter) PMID:24194600
- Uchl1: (TS22, RNA in situ) PMID:14681479; (TS28, RT-PCR); 1 more
- Ucp1: (TS28, RT-PCR) PMID:32099945
- Ucp2: (TS28, RT-PCR) PMID:32099945
- Ugp2: (TS22, RNA in situ) PMID:14681479
- Upp2: (TS22, RNA in situ) PMID:14681479
- Uqcr10: (TS23, RNA in situ) PMID:21267068; (TS22, RNA in situ) PMID:14681479
- Uqcr11: (TS22, RNA in situ) PMID:14681479
- Uqcrc1: (TS22, RNA in situ) PMID:14681479
- Uqcrc2 (ubiquinol cytochrome c reductase core protein 2): (TS22, RNA in situ) PMID:14681479
- Uqcrq: (TS22, RNA in situ) PMID:14681479
- Urb1: (TS22, RNA in situ) PMID:12466854
- Usf3: (TS28, knock-in reporter) PMID:24194600
- Usp10: (TS28, RT-PCR)
- Usp14: (TS28, knock-in reporter) PMID:24194600
- Usp2 (ubiquitin specific peptidase 2): (TS28, knock-in reporter) PMID:24194600
- Usp22: (TS28, knock-in reporter) PMID:24194600
- Usp3: (TS28, knock-in reporter) PMID:24194600
- Usp38: (TS28, knock-in reporter) PMID:24194600
- Utrn: (TS28, RT-PCR)
- Vamp2: (TS22, RNA in situ) PMID:14681479; (TS26, western) PMID:15920476
- Vamp3: (TS26, western) PMID:15920476
- Vamp7: (TS26, western) PMID:15920476
- Vamp8: (TS28, knock-in reporter) PMID:24194600
- Vbp1 (von Hippel-Lindau binding protein 1): (TS23, RNA in situ) PMID:9931330
- Vcl: (TS28, RT-PCR)
- Vdac1: (TS28, western) PMID:19646951
- Vdac2: (TS22, RNA in situ) PMID:14681479
- Vegfa: (TS23, RNA in situ) PMID:7647376; (TS28, RT-PCR); 2 more
- Vegfb (vascular endothelial growth factor B): (TS22, immunohistochemistry) PMID:10340753; (TS25, immunohistochemistry) PMID:10340753; 2 more
- Vegfd: (TS25, RNA in situ) PMID:9622638
- Vezt: (TS28, knock-in reporter) PMID:24194600
- Vgll1: (TS23, RNA in situ) PMID:21267068
- Vhl: (TS24, RNA in situ) PMID:8521303
- Vil1 (villin 1): (TS28, RT-PCR)
- Vim: (TS22, RNA in situ) PMID:14681479
- Vldlr: (TS22, RNA in situ) PMID:14681479
- Vopp1: (TS28, knock-in reporter) PMID:24194600
- Vps13d: (TS28, knock-in reporter) PMID:24194600
- Vps26c: (TS22, RNA in situ) PMID:12466854; (TS22, RNA in situ) PMID:14681479
- Vps35: (TS28, RT-PCR)
- Vps39: (TS28, knock-in reporter) PMID:24194600
- Vps9d1: (TS28, knock-in reporter) PMID:24194600
- Vti1a: (TS28, knock-in reporter) PMID:24194600
- Vwa1 (von Willebrand factor A domain containing 1): (TS28, knock-in reporter) PMID:24194600
- Wasf3: (TS23, RNA in situ) PMID:21267068
- Wdr12: (TS28, knock-in reporter) PMID:24194600
- Wdr24: (TS28, knock-in reporter) PMID:24194600
- Wdr36: (TS28, knock-in reporter) PMID:24194600
- Wdr45: (TS28, western) PMID:34799629
- Whamm: (TS28, knock-in reporter) PMID:24194600
- Wif1: (TS22, RNA in situ) PMID:14681479; (TS23, RNA in situ) PMID:21267068
- Wnk1: (TS22, RNA in situ) PMID:14681479
- Wnt10a: (TS28, northern) PMID:8875992; (TS23, northern) PMID:8875992
- Wnt10b: (TS28, northern) PMID:8875992
- Wnt11: (TS28, RT-PCR)
- Wnt2b: (TS21, RNA in situ) PMID:11507767; (TS28, knock-in reporter) PMID:24194600
- Wnt3: (TS28, RT-PCR)
- Wnt4: (TS23, RNA in situ) PMID:21267068; (TS22, RNA in situ) PMID:14681479
- Wnt5a: (TS28, RT-PCR)
- Wnt5b (WNT family member 5B): (TS28, RT-PCR)
- Wt1: (TS22, RNA in situ) PMID:14681479
- Wtip: (TS22, RNA in situ) PMID:19785987
- Wwox: (TS28, western) PMID:17360458
- Xcr1: (TS28, RT-PCR)
- Xdh: (TS22, RNA in situ) PMID:14681479
- Xiap: (TS28, RT-PCR)
- Xpnpep3: (TS28, knock-in reporter) PMID:24194600
- Xrcc1: (TS28, RT-PCR)
- Xrcc3: (TS28, knock-in reporter) PMID:24194600
- Yars1: (TS22, RNA in situ) PMID:14681479
- Yju2: (TS28, knock-in reporter) PMID:24194600
- Ylpm1: (TS28, knock-in reporter) PMID:24194600
- Yod1: (TS28, knock-in reporter) PMID:24194600
- Ypel1: (TS28, knock-in reporter) PMID:24194600
- Ypel3: (TS28, knock-in reporter) PMID:24194600
- Ywhae: (TS22, RNA in situ) PMID:14681479
- Ywhag: (TS22, RNA in situ) PMID:14681479
- Ywhah: (TS22, RNA in situ) PMID:14681479; (TS28, RT-PCR)
- Ywhaq: (TS28, RT-PCR)
- Ywhaz: (TS28, RT-PCR)
- Zbed4: (TS28, knock-in reporter) PMID:24194600
- Zbtb16: (TS24, RNA in situ) PMID:7623123; (TS21, RNA in situ) PMID:7623123; 2 more
- Zbtb20: (TS22, RNA in situ) PMID:17953485; (TS22, RNA in situ) PMID:14681479
- Zbtb4: (TS28, knock-in reporter) PMID:24194600
- Zbtb43: (TS28, knock-in reporter) PMID:24194600
- Zbtb5: (TS28, knock-in reporter) PMID:24194600
- Zbtb7b: (TS23, RNA in situ) PMID:21267068
- Zcchc18 (zinc finger, CCHC domain containing 18): (TS23, RNA in situ) PMID:21267068
- Zdbf2: (TS27, RT-PCR) PMID:24589776; (TS28, RT-PCR) PMID:24589776
- Zdhhc1: (TS28, RT-PCR) PMID:15537664; (TS27, RT-PCR) PMID:15537664
- Zeb2: (TS22, RNA in situ) PMID:14681479
- Zfand5: (TS22, RNA in situ) PMID:14681479
- Zfp106: (TS28, RT-PCR) PMID:27418600
- Zfp207: (TS28, knock-in reporter) PMID:24194600
- Zfp334 (zinc finger protein 334): (TS28, knock-in reporter) PMID:24194600
- Zfp346: (TS28, knock-in reporter) PMID:24194600
- Zfp354a: (TS28, RT-PCR)
- Zfp36: (TS28, RT-PCR)
- Zfp36l1: (TS28, RT-PCR)
- Zfp36l2: (TS28, northern) PMID:19633199
- Zfp395: (TS28, knock-in reporter) PMID:24194600
- Zfp420: (TS28, knock-in reporter) PMID:24194600
- Zfp423: (TS22, RNA in situ) PMID:14681479; (TS22, RNA in situ) PMID:17953485
- Zfp503: (TS22, RNA in situ) PMID:14681479
- Zfp536: (TS28, knock-in reporter) PMID:24194600; (TS23, RNA in situ) PMID:21267068
- Zfp580: (TS28, knock-in reporter) PMID:24194600
- Zfp60: (TS28, knock-in reporter) PMID:24194600
- Zfp689: (TS28, knock-in reporter) PMID:24194600
- Zfp830: (TS28, knock-in reporter) PMID:24194600
- Zfp871: (TS28, knock-in reporter) PMID:24194600
- Zfp961: (TS28, knock-in reporter) PMID:24194600
- Zfpl1: (TS28, knock-in reporter) PMID:24194600
- Zfyve21: (TS28, knock-in reporter) PMID:24194600
- Zhx3 (zinc fingers and homeoboxes 3): (TS28, knock-in reporter) PMID:24194600
- Zic2: (TS28, RT-PCR)
- Zmiz2 (zinc finger, MIZ-type containing 2): (TS28, knock-in reporter) PMID:24194600
- Zscan21: (TS28, knock-in reporter) PMID:24194600
- Zwilch: (TS28, knock-in reporter) PMID:24194600
- Zzef1: (TS28, knock-in reporter) PMID:24194600

Further genes annotated to more specific terms (154):
Rrp15, Stmn4, Frmd5, Tbc1d1, Pam16, Thbs2, Otx1, Stx17, Ly6m, Ahr, Avpi1, Lrp10, Fhod3, Tbx3, Etfrf1, Serinc3, Ccdc191, Gm2a, Eme1, Prdm10, Tubb3, Homer3, Pqbp1, Stk17b, P2rx3,
Adamts10, Tfdp1, Aifm2, Peg3, Vasn, Six1, Ppp1r3b, Grb7, Gdpd1, Abtb2, Rad18, Bicc1, Slc35g2, Creb3, Pno1, Aif1, Agtr2, Gnrh1, Ercc6l, Tnfrsf12a, Apex1, Ace2, Eda, Prkd2, Wbp1l,
Il4ra, Ttc39c, Sorcs1, H1f0, Ren2, Lrrn2, Dlk2, Tbc1d7, Ism1, Lonp1, Cmbl, Akr1cl, Cd2ap, Fabp4, Nr0b2, Gcna, Adgre1, Pam, Notum, Tfap2b, Lrp1b, Map3k12, Txnl1, Dcaf4, Lgr5,
Gpr85, Uhrf1, Tacr3, Klhdc8a, Ackr3, Prune2, 9530091C08Rik, Ca13, Exo1, Ncam1, Lbx2, Trim37, Ern1, Stam2, Tle4, Adamtsl2, Hmga2, Scnn1g, Cldn11, Homer2, Dact1, Cdon, Rnf180, Itpk1, Eps15,
Disp2, Ptprk, Paral1, Ube2e1, Cfh, Phlda1, Fgf10, Chek1, Bltp2, Cdt1, Lipa, Pdlim5, Dmbx1, Sez6l2, Otx2, Sned1, Foxp2, Angpt2, Iws1, Adh4, Lrrn3, Nefm, Vnn1, Vsnl1, Ifitm1,
Met, Myl1, Gfra3, Appl2, Rab27a, Tbx22, Slc43a2, Ffar3, Pkhd1, Celf3, Gata6, Hes3, Magel2, S100a16, Gramd1b, Lrch2, 6720475J19Rik, Gria4, Erbb3, Epha1, Srxn1, Trank1, Crispld1, Hmg20a, Krt18,
Ptprd, Slc25a30, Zdhhc24, F830045P16Rik
